positive regulation of synaptic vesicle recycling
Canis lupus familiaris, Gene Ontology annotations

Any process that activates or increases the frequency, rate or extent of synaptic vesicle recycling.

Identifier: GO:1903423
Synonyms: up regulation of synaptic vesicle recycling; up-regulation of synaptic vesicle recycling; upregulation of synaptic vesicle recycling
Parent terms: is a positive regulation of transport; is a regulation of synaptic vesicle recycling
Regulates: positively regulates synaptic vesicle recycling
Child terms with annotated genes: positive regulation of synaptic vesicle endocytosis (2)
Aspect: biological process
Evidence codes: IBA biological aspect of ancestor; IEA electronic annotation

Genes annotated directly (1):
- PLAA (phospholipase A2 activating protein): involved in, IBA; IEA

Further genes annotated to more specific terms (2):
NLGN1, TOR1A
